# glial cell migration

Organism: Homo sapiens
Source: Harmonizome dataset GO Biological Process Annotations 2015
Set type: biological process

The orderly movement of a glial cell, non-neuronal cells that provide support and nutrition, maintain homeostasis, form myelin, and participate in signal transmission in the nervous system. (Gene Ontology, GO_0008347)

Genes (16):
ADGRG1, APCDD1, AZU1, CCL2, CCL3, CSPG4, EPHA4, GLI3, HEXB, MATN2, MMP14, NDN, RTN4, SCRIB, TGFB2, TSPO

Link: http://amigo.geneontology.org/amigo/term/GO:0008347
